Organism: Rattus norvegicus
Source: Alliance of Genome Resources disease annotations
Evidence codes: IEA electronic annotation

Associated genes (2):
- Twist2 (twist family bHLH transcription factor 2): implicated via orthology, IEA based on TWIST2 (Hsa), twist2 (Dre)
- Usb1 (U6 snRNA biogenesis phosphodiesterase 1): implicated via orthology, IEA based on usb1 (Dre)

Disease: ablepharon macrostomia syndrome
A syndrome characterized by ablepharon, macrostomia, abnormal external ears, syndactyly of the hands and feet, dry and coarse skin or redundant folds of skin, absent or sparse hair, genital malformations and developmental delay and that has material basis in heterozygous mutation in the TWIST2 gene on chromosome 2q37.
Identifier: DOID:0060550
Synonyms: AMS
Parent terms: is a autosomal dominant disease; is a syndrome; is a Multiple Abnormalities; is a Macrostomia; is a Eye Abnormalities
